Organism: Mus musculus
Source: MSigDB 2026.2.Mm, Mammalian Phenotype Ontology

Members (152):
Adh7, Ambra1, Anapc15, Ap3b1, Apaf1, Apc, Bag6, Bbox1, Bdnf, Bicd2, Calu, Casp9, Ccdc85c, Ccnf, Cd247, Cdkn1c, Cecr2, Cfap206, Chrnb2, Cit, Cntnap4, Cripto, Csnk2a1, Cycs, Dennd1a,
Dkk1, Dlg5, Dscam, Dync2i1, Dync2i2, Dyrk1a, Eef1d, Ehbp1, En1, En2, Erbb3, Erf, Esr2, Fgf17, Fgf8, Fgfr1, Fkrp, Foxb1, Foxc1, Fuz, Gas2l2, Gbx2, Gli3, Gpr37, Grid2,
Grn, Hdc, Hgs, Hhat, Hipk2, Hnrnph2, Hsd17b7, Htt, Hydin, Hyou1, Ift88, Il6, Inpp5e, Ireb2, Kat2a, Kat6b, Katnip, Kcnj6, Kcnq2, Kdm2b, Kif2a, L1cam, Laptm4b, Lef1, Lemd2,
Lhx1, Lmnb1, Lmx1b, Lrp6, Magee2, Mid1, Mks1, Mtor, Mycbp2, Myh10, Myo9a, Naglu, Napa, Nek1, Ngfr, Nodal, Npas3, Nr4a2, Ntf3, Otx1, Otx2, Pak1ip1, Park7, Pax2, Pax5,
Pax6, Pdzd8, Pign, Pikfyve, Pitx3, Pla2g6, Pomgnt1, Pou4f1, Pou4f2, Ppargc1a, Prkn, Psph, Pygo2, Ranbp1, Rasa3, Rax, Rfx4, Rnd3, Rpgrip1l, Scrib, Shh, Six3, Smad1, Smad9, Smarcb1,
Smg9, Smpd1, Snx3, Sod2, Sos1, Spp1, Sptan1, Ssbp3, Strbp, Suz12, Tal2, Tenm2, Tfap2d, Tmem67, Trappc9, Trim71, Tubb2b, Tulp3, Uchl5, Ulk4, Unc5c, Usp14, Vac14, Vangl2, Vps35,
Wnt1, Zic3

Gene list: MP_ABNORMAL_MIDBRAIN_MORPHOLOGY
any structural anomaly associated with the brain region derived from the middle of the three cerebral vesicles of the embryo; this region controls sensory and motor functions in the adult, including eye movement and coordination of auditory and visual reflexes
Exact source: MP:0000897
